intellectual developmental disorder, X-linked 111
Homo sapiens, GenCC gene-disease validity submissions

Identifier: MONDO:0957203

Genes (1):
- SLITRK2 (SLIT and NTRK like family member 2): limited (x-linked, Ambry Genetics); strong (x-linked, PanelApp Australia) PMID:35840571
